GO term: regulation of complement activation, alternative pathway
Species: Rattus norvegicus
Database: Gene Ontology annotations
Description: Any process that modulates the frequency, rate or extent of the alternative pathway of complement activation.
Identifier: GO:0030451
Synonyms: regulation of complement cascade, alternative pathway
Parent terms: is a regulation of complement activation; is a regulation of innate immune response
Regulates: regulates complement activation, alternative pathway
Child terms with annotated genes: negative regulation of complement activation, alternative pathway (3); positive regulation of complement activation, alternative pathway (2)
Aspect: biological process
Evidence codes: ISO sequence orthology

Genes annotated directly (3):
- C3 (complement C3): involved in, ISO
- Cfh (complement factor H): involved in, ISO
- Cfi (complement factor I): involved in, ISO

Further genes annotated to more specific terms (4):
- Cd46 (CD46 molecule)
- Susd4 (sushi domain containing 4)
- Cfp (complement factor properdin)
- Vsig4 (V-set and immunoglobulin domain containing 4)
